# P-body assembly

Organism: Macaca mulatta
Source: Gene Ontology annotations
Aspect: biological process
Evidence codes: IBA biological aspect of ancestor; IEA electronic annotation

The aggregation, arrangement and bonding together of proteins and RNA molecules to form a cytoplasmic mRNA processing body.

Genes annotated directly (5):
- PATL1 (PAT1 homolog 1, processing body mRNA decay factor): involved in, IBA; IEA
- DDX6 (DEAD-box helicase 6): involved in, IBA
- LSM14A (LSM14A mRNA processing body assembly factor): involved in, IBA; IEA
- PATL2 (PAT1 homolog 2): involved in, IBA
- EDC3 (enhancer of mRNA decapping 3): involved in, IBA

Genes annotated directly: involved in, IEA (5):
- AGO2 (argonaute RISC catalytic component 2)
- RC3H1 (ring finger and CCCH-type domains 1)
- TNRC6A (trinucleotide repeat containing adaptor 6A)
- EIF4ENIF1 (eukaryotic translation initiation factor 4E nuclear import factor 1)
- DYNC1H1 (dynein cytoplasmic 1 heavy chain 1)

Identifier: GO:0033962
Synonyms: cytoplasmic mRNA processing body assembly; P body assembly
Parent terms: is a membraneless organelle assembly
